GO term: iron ion transport
Species: Aspergillus nidulans FGSC A4
Database: Gene Ontology annotations
Description: The directed movement of iron (Fe) ions into, out of or within a cell, or between cells, by means of some agent such as a transporter or pore.
Identifier: GO:0006826
Synonyms: iron transport
Parent terms: is a transition metal ion transport
Child terms with annotated genes: iron import into cell (6); iron ion transmembrane transport (6); iron coordination entity transport (10)
Aspect: biological process
Evidence codes: IBA biological aspect of ancestor; IEA electronic annotation; IMP mutant phenotype

Genes annotated directly (5):
- ANIA_10893 (uncharacterized protein): involved in, IEA
- ANIA_03208 (ferric reductase family protein): involved in, IBA; IEA
- ANIA_04906 (ferric reductase family protein): involved in, IBA; IEA
- mirA: acts upstream of or within, IMP PMID:12487628
- ANIA_07662 (protein freA): involved in, IBA; IEA

Genes annotated directly: involved in, IBA (8):
ANIA_00773, ANIA_03681, ANIA_03837, ANIA_04990, ANIA_06400, ANIA_07518, ANIA_07981, ANIA_09023

Further genes annotated to more specific terms (11):
ANIA_01093, ANIA_05633, ANIA_06845, ANIA_08499, ANIA_08874, atm1, gem1, mirB, mirC, mrsA, sit1
